Organism: Homo sapiens
Source: miEAA, miRTarBase mature

microRNAs (12):
hsa-miR-4755-5p, hsa-miR-6832-3p, hsa-miR-3127-3p, hsa-miR-4749-3p, hsa-miR-5006-3p, hsa-miR-6892-3p, hsa-miR-6756-3p, hsa-miR-204-5p, hsa-miR-6734-3p, hsa-miR-623, hsa-miR-6769a-3p, hsa-miR-211-5p

microRNA set: PRSS38
